Organism: Caenorhabditis elegans
Source: Alliance of Genome Resources disease annotations
Evidence codes: IEA electronic annotation

Associated genes (6):
- ifa-1 (Intermediate filament protein A;Intermediate filament protein ifa-1): implicated via orthology, IEA based on LMNA (Hsa)
- ifa-3 (Intermediate filament protein ifa-3): implicated via orthology, IEA based on LMNA (Hsa)
- ifb-2 (Intermediate filament protein ifb-2): implicated via orthology, IEA based on LMNA (Hsa)
- ifc-1 (Intermediate filament protein ifc-1): implicated via orthology, IEA based on LMNA (Hsa)
- lmn-1 (Lamin-1): implicated via orthology, IEA based on LMNA (Hsa)
- mua-6 (Intermediate filament protein ifa-2): implicated via orthology, IEA based on LMNA (Hsa)

Disease: dilated cardiomyopathy-hypergonadotropic hypogonadism syndrome
A syndrome characterized by dilated cardiomyopathy and hypergonadotropic hypogonadism that has material basis in heterozygous mutation in the LMNA gene on chromosome 1q22.
Identifier: DOID:0111584
Synonyms: cardiogenital syndrome; cardiomyopathy with primary testicular failure; congestive cardiomyopathy-hypergonadotropic hypogonadism syndrome; congestive cardiomyopathy with hypergonadotropic hypogonadism; congestive or dilated cardiomyopathy with hypergonadotropic hypogonadism; dilated cardiomyopathy with hypergonadotropic hypogonadism
Parent terms: is a autosomal dominant disease; is a dilated cardiomyopathy; is a gonadal dysgenesis; is a syndrome; is a Laminopathies
